Signature: Viral_Cairo08_78genes
Species: Homo sapiens
Database: GeneSigDB
Description: Table S4b. GSEA: Rank-ordered list of upregulated genes associated to ?-catenin mutations in hepatocellular carcinoma according to Stahl et al (2005) and Boyault et al (2007) in hepatoblastoma versus non-tumor liver. Boyault et al related gene setÿ: ES = 0.66  NES = 1.45  FDR = 0.111  p = 0.117.  RMS = ranked metric score. RES = running enrichment score; it measures the enrichment score at this point in the ranked list of genes.  CE= core enrichment. The subset of genes with a Yes value contributes predominantly to the enrichment result.
Tissue: Viral
Study organism: Human
Platform: affy_U133A
Source paper: PMID 19061838, TableS4b1

Genes (68):
- ACSL6 (acyl-CoA synthetase long chain family member 6)
- ACTN2 (actinin alpha 2)
- AP3S1 (adaptor related protein complex 3 subunit sigma 1)
- ASPSCR1 (ASPSCR1 tether for SLC2A4, UBX domain containing)
- BCAP31 (B cell receptor associated protein 31)
- BMP4 (bone morphogenetic protein 4)
- BPNT2 (3'(2'), 5'-bisphosphate nucleotidase 2)
- C1QTNF3 (C1q and TNF related 3)
- CBR1 (carbonyl reductase 1)
- CEMIP2 (cell migration inducing hyaluronidase 2)
- COL7A1 (collagen type VII alpha 1 chain)
- CRYZ (crystallin zeta)
- CTNNA2 (catenin alpha 2)
- CTNNBL1 (catenin beta like 1)
- DPP4 (dipeptidyl peptidase 4)
- DUT (deoxyuridine triphosphatase)
- DYNC1I1 (dynein cytoplasmic 1 intermediate chain 1)
- FBXL5 (F-box and leucine rich repeat protein 5)
- FHIT (fragile histidine triad diadenosine triphosphatase)
- GALNT1 (polypeptide N-acetylgalactosaminyltransferase 1)
- GGH (gamma-glutamyl hydrolase)
- GLUL (glutamate-ammonia ligase)
- GREB1 (growth regulating estrogen receptor binding 1)
- H2BC12 (H2B clustered histone 12)
- HEXA (hexosaminidase subunit alpha)
- HSDL2 (hydroxysteroid dehydrogenase like 2)
- ITPR2 (inositol 1,4,5-trisphosphate receptor type 2)
- LAMA3 (laminin subunit alpha 3)
- LEF1 (lymphoid enhancer binding factor 1)
- LGALS8 (galectin 8)
- LPIN1 (lipin 1)
- MARCHF8 (membrane associated ring-CH-type finger 8)
- MERTK (MER proto-oncogene, tyrosine kinase)
- MME (membrane metalloendopeptidase)
- NEDD4 (NEDD4 E3 ubiquitin protein ligase)
- NEK3 (NIMA related kinase 3)
- NPR2 (natriuretic peptide receptor 2)
- PANX1 (pannexin 1)
- PARVB (parvin beta)
- PREB (prolactin regulatory element binding)
- RAB4A (RAB4A, member RAS oncogene family)
- REG1A (regenerating family member 1 alpha)
- REG3A (regenerating family member 3 alpha)
- RHBG (Rh family B glycoprotein)
- RHOBTB1 (Rho related BTB domain containing 1)
- RNF43 (ring finger protein 43)
- SAMM50 (SAMM50 sorting and assembly machinery component)
- SIAH2 (siah E3 ubiquitin protein ligase 2)
- SLC13A3 (solute carrier family 13 member 3)
- SLC22A11 (solute carrier family 22 member 11)
- SLC22A4 (solute carrier family 22 member 4)
- SLC5A6 (solute carrier family 5 member 6)
- SLC6A2 (solute carrier family 6 member 2)
- SMYD2 (SET and MYND domain containing 2)
- SPARCL1 (SPARC like 1)
- SULT4A1 (sulfotransferase family 4A member 1)
- TBCA (tubulin folding cofactor A)
- TBX3 (T-box transcription factor 3)
- TCEAL1 (transcription elongation factor A like 1)
- THSD1 (thrombospondin type 1 domain containing 1)
- TIMM17A (translocase of inner mitochondrial membrane 17A)
- TMCC1 (transmembrane and coiled-coil domain family 1)
- TRIB2 (tribbles pseudokinase 2)
- TTC9 (tetratricopeptide repeat domain 9)
- VSNL1 (visinin like 1)
- WASHC3 (WASH complex subunit 3)
- YPEL1 (yippee like 1)
- ZBTB18 (zinc finger and BTB domain containing 18)
